Organism: Homo sapiens
Source: ChEA3 tissue library, all tissues
Content: genes co-expressed with the factor in samples of this tissue

Co-expressed genes (300):
PTPN20, ARID3C, AK4P4, AC104308.2, HDAC2, ZFP37, NEPNP, CASP1P2, SIX3, MDFI, MRPS21P1, GLRX3P2, SUSD3, VN1R51P, NR0B1, TAS2R6P, ZNF663P, ZNF826P, CTD-2224J9.8, LRP5L, TRH, TRBV5-1, VN1R48P, DEFB109D, RNF175,
RP11-15E18.5, RTL9, SHISAL2B, SPATA45, KRT74, SLC25A44, SAMTOR, RP11-305B6.1, RP11-173G21.1, DLK1, NTAQ1, DET1, PTBP2, HLCS, ZNF449, RPL17P40, TAS2R5, RP11-244H3.4, DDIT4L, ATP5MKP1, RPL7P55, ANO5, RAB18, ASIC3, ZFP2,
WT1, RGPD2, FATE1, CDK20, ZNF280B, PLPP6, YTHDC2, SPG7, RP11-327P2.7, PARP4P1, CHD7, OPN3, DLX6, HLTF, ZNF738, TFB1M, STMN1, RP11-227H15.7, SLC52A3, USP42, SSXP10, HAUS6P1, ALKBH1, RP11-536C10.3, ZNF256,
AC092651.1, TMEM98, AC140076.1, HSF2, PRDM12, ELAVL2, ZNF644, CSDC2, CCDC77, GATA5, RPL36AP51, PLA2G2C, PNMA8A, AKAP5, ZUP1, RP4-590F24.1, NOP56P2, ATP6V1G1, RP11-758G22.2, MORN4, CAMK2D, FZD3, NUDT16L2P, SMIM11, RP11-812I20.2,
PRDM16, BBS10, RAB37, ZNF470, TMEM242, SP8, RAD51B, EML1, AC024937.4, HSD17B3, ZFP14, AMHR2, NPM1P45, ELFN1, RPS15AP38, CTD-2026D20.3, CTD-2290P7.1, RP11-242D8.3, GMCL1, RAB9B, RP11-328L11.1, ASCL1, PFN1P6, MRPS10P1, RPL13AP,
INTS2, ZNF589, CTC-359D24.3, REEP6, ZAR1, SRSF6, FAM120A2P, WDR5B, DFFA, ZNF549, FAM222B, CTD-2186M15.1, RPL36AP6, SKP1P1, PSPHP1, POLI, CRB2, ZNF252P, COLQ, CHEK2P2, GIN1, SVBP, RP11-517P14.7, USP47, CENPV,
SUMO1, OGA, ABCA17P, CBR4, RP13-512J5.1, NUDT12, NPIPA3, TMEM169, CTB-50E14.5, AC093106.6, CITED1, ZNF677, ZNF783, MTCO1P19, FAUP2, BEX4, FIGN, RP11-118F2.2, IFT43, ZNF253, GMFB, IGHMBP2, PRORP, MBLAC1, RPL21P133,
CTD-2510F5.6, PHIP, PFN2, ZNF211, UBXN2B, RP11-235D19.2, RGPD1, LHB, RPL3P10, SEC22A, OLFM3, FABP7P1, HNRNPKP4, RPL36AP26, TSPYL1, GNA14, CCDC181, NDUFS4, BOC, ANKRD26, TLCD4-RWDD3, CH17-5A7.1, RP11-325O24.5, ARSF, RP11-497K15.1,
ST7L, LMBR1, FBXO21, RP11-697H10.1, TDG, EML6, RP13-650G11.1, GSTA4, OR11N1P, PRSS44P, RTL8A, USP9YP14, NEK3, MACROH2A2, RPS15AP27, SURF2, BORCS7-ASMT, HNRNPDL, ZFP90, GAPDHP23, RPL9P3, ALKBH8, RO60, KIF2A, RP1-276J11.2,
PRRG3, GRM6, RP4-569D19.5, TAF7, SERPINA5, SEC13P1, NUDT15, LOC100421166, PLEKHM3, C1orf122, RP11-443F16.1, USP9Y, YTHDF2, PRSS45P, ENPP7P8, RBMX2P3, OR8B1P, BNIP3P40, ZNF480, JAM3, FAHD2B, TERB2, LNPK, C17orf100, RP11-84H6.1,
SRP9, RP3-412A9.15, EFNA5, ARMH4, FAM241B, ZNF559-ZNF177, RPL21P54, SERP2, SALL2, PPM1AP1, AC007395.4, AP1AR, DMRT3, MORF4L1, FAAP20, ZNF347, ACTR10, PECR, RBBP5, ANKRD36BP2, CSRP2, TRIM35, USP49, CTD-2086L14.1, RP11-182N22.7,
OGFOD3, PCCB, SLITRK3, ZNF815P, UBE2E3, RP11-536C10.1, ZFYVE21, RP11-478C6.4, ZNF614, GCGR, RP13-258O15.1, ALDH9A1, LGALSL, RPS27P14, RP11-3L10.3, RPL7AP60, BET1, TEX10, RBPJ, NFXL1, ISCA1, YPEL1, FSHR, MEIS3P2, PLAC1

Transcription factor: ZNF582 (zinc finger protein 582)
